GO term: intramolecular hydroxytransferase activity
Species: Homo sapiens
Database: Gene Ontology annotations
Description: Catalysis of the transfer of a hydroxyl group from one position to another within a single molecule.
Identifier: GO:0050486
Synonyms: intramolecular transferase activity, transferring hydroxy groups
Parent terms: is a intramolecular transferase activity
Child terms with annotated genes: hydroperoxy icosatetraenoate isomerase activity (3)
Aspect: molecular function
Evidence codes: IDA direct assay

Genes annotated directly (1):
- ALOXE3 (arachidonate epidermal lipoxygenase 3): enables, IDA PMID:20923767; IDA PMID:21558561

Further genes annotated to more specific terms (2):
ALOX15, CYP2J2
